Organism: Rattus norvegicus
Source: Rat Genome Database disease ontology annotations
Evidence codes: ISO sequence orthology

Genes annotated directly (8):
- Fas (Fas cell surface death receptor): ISO PMID:11185989
- Faslg (Fas ligand): ISO PMID:11185989
- Foxp3 (forkhead box P3): disease progression, ISO PMID:23628056
- Gstm1 (glutathione S-transferase mu 1): susceptibility, ISO PMID:22537952
- Gstt1 (glutathione S-transferase theta 1): susceptibility, ISO PMID:22537952
- Il27 (interleukin 27): ISO PMID:33571934
- RT1-Db1 (RT1 class II, locus Db1): susceptibility, ISO PMID:21482926
- Sod2 (superoxide dismutase 2): ISO PMID:7964476

Disease: infectious mononucleosis
A viral infectious disease that results in inflammation, located in pharynx, has material basis in Human herpesvirus 4 (Lymphocryptovirus humangamma4) and has symptom fever, has symptom fatigue, has symptom lymphadenopathy, and has symptom splenomegaly.
Identifier: DOID:8568
Synonyms: Filatov's disease; gammaherpesviral mononucleosis; Glandular Fever; monocytic angina; mononucleosis; Pfeiffer's disease
Parent terms: is a lymphoproliferative syndrome; is a Epstein-Barr virus infectious disease; is a leukocyte disease
